Decreased Circulating Alkaline Phosphatase Level MP:0002966
Mus musculus, Enrichr library MGI Mammalian Phenotype Level 4 2024

Set type: genes associated with a phenotype
Resource: http://www.informatics.jax.org/

Genes (98):
- Abca13 (ATP-binding cassette, sub-family A member 13)
- Abcc2 (ATP-binding cassette, sub-family C member 2)
- Adipor1 (adiponectin receptor 1)
- Aldh2 (aldehyde dehydrogenase 2, mitochondrial)
- Alpl (alkaline phosphatase, liver/bone/kidney)
- Amelx (amelogenin, X-linked)
- Amfr (autocrine motility factor receptor)
- Arpc1b (actin related protein 2/3 complex, subunit 1B)
- Asphd1 (aspartate beta-hydroxylase domain containing 1)
- Atp2a2 (ATPase, Ca++ transporting, cardiac muscle, slow twitch 2)
- Atp5if1 (ATP synthase inhibitory factor subunit 1)
- Blcap (bladder cancer associated protein)
- C2ORF73
- Cfap36 (cilia and flagella associated protein 36)
- Cgref1 (cell growth regulator with EF hand domain 1)
- Cidec (cell death-inducing DFFA-like effector c)
- Clptm1l (CLPTM1-like)
- Cnmd (chondromodulin)
- Cnot4 (CCR4-NOT transcription complex, subunit 4)
- Col1a1 (collagen, type I, alpha 1)
- Csf1 (colony stimulating factor 1 (macrophage))
- Csnk1g3 (casein kinase 1, gamma 3)
- Cyp19a1 (cytochrome P450, family 19, subfamily a, polypeptide 1)
- Dbnl (drebrin-like)
- Galnt3 (polypeptide N-acetylgalactosaminyltransferase 3)
- Gatm (glycine amidinotransferase (L-arginine:glycine amidinotransferase))
- Glrb (glycine receptor, beta subunit)
- Grhl3 (grainyhead like transcription factor 3)
- GULOP
- Gzf1 (GDNF-inducible zinc finger protein 1)
- Hectd1 (HECT domain E3 ubiquitin protein ligase 1)
- Hr (Hr, lysine demethylase and nuclear receptor corepressor)
- Iah1 (isoamyl acetate-hydrolyzing esterase 1 homolog)
- Il2ra (interleukin 2 receptor, alpha chain)
- Ing4 (inhibitor of growth family, member 4)
- Itch (itchy, E3 ubiquitin protein ligase)
- Kbtbd8 (kelch repeat and BTB (POZ) domain containing 8)
- Kctd15 (potassium channel tetramerisation domain containing 15)
- Lbr (lamin B receptor)
- Ldha (lactate dehydrogenase A)
- Lhx1 (LIM homeobox protein 1)
- Limd1 (LIM domains containing 1)
- Lmnb1 (lamin B1)
- Lrig1 (leucine-rich repeats and immunoglobulin-like domains 1)
- Lrig3 (leucine-rich repeats and immunoglobulin-like domains 3)
- Lrrk1 (leucine-rich repeat kinase 1)
- Ltn1 (listerin E3 ubiquitin protein ligase 1)
- Man2a1 (mannosidase 2, alpha 1)
- Mims2 (mitochondrial inner membrane scaffold 2)
- Mtmr2 (myotubularin related protein 2)
- Myl2 (myosin, light polypeptide 2, regulatory, cardiac, slow)
- Ndufb9 (NADH:ubiquinone oxidoreductase subunit B9)
- Ngfr (nerve growth factor receptor (TNFR superfamily, member 16))
- Npr2 (natriuretic peptide receptor 2)
- Nrxn1 (neurexin I)
- Oat (ornithine aminotransferase)
- Pgc (progastricsin (pepsinogen C))
- Phex (phosphate regulating endopeptidase homolog, X-linked)
- Phf14 (PHD finger protein 14)
- Polr3d (polymerase (RNA) III (DNA directed) polypeptide D)
- Ppp1r17 (protein phosphatase 1, regulatory subunit 17)
- Prkaa2 (protein kinase, AMP-activated, alpha 2 catalytic subunit)
- Pkd1 (polycystin 1, transient receptor potential channel interacting)
- Prkra (protein kinase, interferon inducible double stranded RNA dependent activator)
- Prrt2 (proline-rich transmembrane protein 2)
- Psmc2 (proteasome (prosome, macropain) 26S subunit, ATPase 2)
- Pwwp3a (PWWP domain containing 3A, DNA repair factor)
- Rbfox3 (RNA binding protein, fox-1 homolog (C. elegans) 3)
- Rgl3 (ral guanine nucleotide dissociation stimulator-like 3)
- RHCE
- Rnf10 (ring finger protein 10)
- Rrm2b (ribonucleotide reductase M2 B (TP53 inducible))
- Sbf1 (SET binding factor 1)
- Scn4a (sodium channel, voltage-gated, type IV, alpha)
- Sec24a (SEC24 homolog A, COPII coat complex component)
- Selenbp1 (selenium binding protein 1)
- Serping1 (serine (or cysteine) peptidase inhibitor, clade G, member 1)
- Setd1a (SET domain containing 1A)
- Slc38a10 (solute carrier family 38, member 10)
- Smad3 (SMAD family member 3)
- Snx8 (sorting nexin 8)
- Spred1 (sprouty protein with EVH-1 domain 1, related sequence)
- Sst (somatostatin)
- Stat1 (signal transducer and activator of transcription 1)
- Supt7l (SPT7-like, STAGA complex gamma subunit)
- Tbc1d10a (TBC1 domain family, member 10a)
- Tfeb (transcription factor EB)
- Tmem116 (transmembrane protein 116)
- Tnxb (tenascin XB)
- Tuft1 (tuftelin 1)
- Twf1 (twinfilin actin binding protein 1)
- Txnip (thioredoxin interacting protein)
- Tyw1 (tRNA-yW synthesizing protein 1 homolog (S. cerevisiae))
- Ubp1 (upstream binding protein 1)
- Usp1 (ubiquitin specific peptidase 1)
- Wbp1l (WW domain binding protein 1 like)
- Wwox (WW domain-containing oxidoreductase)
- Xylb (xylulokinase homolog (H. influenzae))
